# gga-miR-101-1-5p

Organism: Gallus gallus
Source: miRDB v6.0
Method: targets predicted by MirTarget, scored from 50 to 100; a score above 80 is most likely real

Predicted targets, score 80 to 90 (6):
- CYYR1 (cysteine and tyrosine rich 1)
- OPN4-1 (photopigment melanopsin-like)
- RAB32 (RAB32, member RAS oncogene family)
- SPIN1L (spindlin 1 like)
- TDRD9 (tudor domain containing 9)
- TMEM158 (transmembrane protein 158)

Transcript models since retired from RefSeq, score 80 or more (4):
XM_004936388, XM_015276115, XM_015276116, XM_015300449
